Organism: Danio rerio
Source: FishEnrichr library Phenotype GeneRIF
Set type: genes linked to the term through PubMed papers that mention both

Genes (13):
aqp8a.1, gata2b, irf8, LOC101885606, pdgfra, pdgfrb, rnf213a, rspo1, sox7, spi1b, vegfaa, vegfc, wnt16

Gene list: dorsal aorta morphogenesis
